Organism: Homo sapiens
Source: Harmonizome dataset DISEASES Text-mining Gene-Disease Association Evidence Scores
Set type: disease
Association: gene-disease associations from automated text-mining of biomedical literature
Measurement: association by text-mining

Genes (183):
GNRH1, CD3E, PGR, ZSCAN12, ESR1, CALD1, IVL, BOD1, CHRAC1, LHFPL3, DCAF5, ORC5, BAG6, HOXA10, HOXA11, MYOD1, PCP4, MYOG, MEA1, CD34, CCS, ENO2, MED12, PAEP, KIT,
SOX8, JDP2, STAC, PZP, PTGER3, CLEC2A, MIB1, RHCG, NPRL3, GSTA3, GSTA2, GSTA4, DCN, GSTA1, NME1-NME2, AQP9, MYF6, PCNA, AQP7, TFAP2B, B3GAT1, HMGA2, CD68, DKKL1, ABHD14A,
IGF1, TRPC6, TP53, NCAN, NME2, PLOD2, MLLT3, LEP, ADM, SNED1, LNPEP, IL6ST, COL4A6, PTGES, PDE4B, SEMA6C, AKR1C1, FSCN1, RHD, MYH11, ADH1A, CDKN2A, OXT, XRCC4, AKR1B10,
PFKM, SLC16A1, CYP1A1, AKR1C2, ELL, MAGEA4, NDUFB9, PSG9, AMFR, ACOT13, LEPR, CYP4V2, IGF2, F8, PAX3, MRI1, ESR2, CRABP2, CYGB, ACOT7, LGALS1, HBD, AR, EPO, PTGDS,
NDUFS2, MCF2, ADRB2, MYF5, ALPP, NAA50, SOD2, KIR3DL1, CYP1A2, MAGEA1, PRL, NOVA2, MKI67, ACAN, OXTR, SLC7A11, PYGB, PYGL, BAX, KIR2DL3, CTSS, MEF2C, SP100, NID1, CEACAM6,
NFIC, PAX7, TFE3, MSTN, MB, ASPSCR1, MYB, KITLG, SOX9, ALDH1A1, GAN, PDGFB, RUNX1, MAP2, FSCN3, FSCN2, MTOR, CDKN1B, CD99, DAPK1, COL4A5, ACTB, CTSD, CCL11, ANXA1,
ACTG1, CTSB, PDLIM7, WT1, PROS1, CDK2, CBLIF, CCR3, CMA1, CDK4, CDKN1A, ALPG, ALPL, AKR1C3, CYP1B1, PYGM, NCAM1, LORICRIN, AQP3, GNRHR, CCL2, SHBG, RASSF1, SERPINF2, CCL5,
SEM1, KLRD1, MMP13, PIK3CG, GPX3, IL1A, TLR9, FXYD5

Gene set: muscle benign neoplasm
